Organism: Homo sapiens
Source: MSigDB 2026.2.Hs, GO biological process

Members (60):
- ABCB6 (ATP binding cassette subfamily B member 6 (LAN blood group))
- ANKRD27 (ankyrin repeat domain 27)
- AP1B1 (adaptor related protein complex 1 subunit beta 1)
- AP1G1 (adaptor related protein complex 1 subunit gamma 1)
- AP1M1 (adaptor related protein complex 1 subunit mu 1)
- AP1S1 (adaptor related protein complex 1 subunit sigma 1)
- AP1S2 (adaptor related protein complex 1 subunit sigma 2)
- AP1S3 (adaptor related protein complex 1 subunit sigma 3)
- AP3B1 (adaptor related protein complex 3 subunit beta 1)
- AP3D1 (adaptor related protein complex 3 subunit delta 1)
- AP3M1 (adaptor related protein complex 3 subunit mu 1)
- AP3S1 (adaptor related protein complex 3 subunit sigma 1)
- AP3S2 (adaptor related protein complex 3 subunit sigma 2)
- APOE (apolipoprotein E)
- ARL6 (ARF like GTPase 6)
- BACE2 (beta-secretase 2)
- BBS2 (Bardet-Biedl syndrome 2)
- BBS4 (Bardet-Biedl syndrome 4)
- BBS5 (Bardet-Biedl syndrome 5)
- BBS7 (Bardet-Biedl syndrome 7)
- BLOC1S1 (biogenesis of lysosomal organelles complex 1 subunit 1)
- BLOC1S2 (biogenesis of lysosomal organelles complex 1 subunit 2)
- BLOC1S3 (biogenesis of lysosomal organelles complex 1 subunit 3)
- BLOC1S4 (biogenesis of lysosomal organelles complex 1 subunit 4)
- BLOC1S5 (biogenesis of lysosomal organelles complex 1 subunit 5)
- BLOC1S6 (biogenesis of lysosomal organelles complex 1 subunit 6)
- CD63 (CD63 molecule)
- DTNBP1 (dystrobrevin binding protein 1)
- GPR143 (G protein-coupled receptor 143)
- HPS1 (HPS1 biogenesis of lysosomal organelles complex 3 subunit 1)
- HPS3 (HPS3 biogenesis of lysosomal organelles complex 2 subunit 1)
- HPS4 (HPS4 biogenesis of lysosomal organelles complex 3 subunit 2)
- HPS5 (HPS5 biogenesis of lysosomal organelles complex 2 subunit 2)
- HPS6 (HPS6 biogenesis of lysosomal organelles complex 2 subunit 3)
- KIF13A (kinesin family member 13A)
- LYST (lysosomal trafficking regulator)
- MAP2K1 (mitogen-activated protein kinase kinase 1)
- MKKS (MKKS centrosomal shuttling protein)
- MLPH (melanophilin)
- MREG (melanoregulin)
- MYO5A (myosin VA)
- OCA2 (OCA2 melanosomal transmembrane protein)
- OPN3 (opsin 3)
- PIKFYVE (phosphoinositide kinase, FYVE-type zinc finger containing)
- PMEL (premelanosome protein)
- POMC (proopiomelanocortin)
- RAB11A (RAB11A, member RAS oncogene family)
- RAB11B (RAB11B, member RAS oncogene family)
- RAB17 (RAB17, member RAS oncogene family)
- RAB1A (RAB1A, member RAS oncogene family)
- RAB27A (RAB27A, member RAS oncogene family)
- RAB32 (RAB32, member RAS oncogene family)
- RAB38 (RAB38, member RAS oncogene family)
- SHROOM2 (shroom family member 2)
- SHROOM3 (shroom family member 3)
- SNAPIN (SNAP associated protein)
- TYRP1 (tyrosinase related protein 1)
- VPS33A (VPS33A core subunit of CORVET and HOPS complexes)
- VPS33B (VPS33B late endosome and lysosome associated)
- ZEB2 (zinc finger E-box binding homeobox 2)

Gene set: GOBP_CELLULAR_PIGMENTATION
cellular pigmentation
Exact source: GO:0033059
